Leukemia, Megakaryoblastic, Of Down Syndrome
Homo sapiens, Enrichr library GeDiPNet 2023

Set type: genes associated with a disease
Resource: http://gedipnet.bicnirrh.res.in/

Genes (9):
DCAF7, EZH2, RAD21, GATA1, CTCF, STAG2, TP53, NRAS, KANSL1
